Orbital area, medial part, layer 2/3
Mus musculus (genes given as human orthologs), Harmonizome dataset Allen Brain Atlas Adult Mouse Brain Tissue Gene Expression Profiles

Set type: tissue
Association: gene-tissue associations by differential expression of gene across tissues
Measurement: gene expression by in situ hybridization

High expression (1151):
JPT1, SCHIP1, TPPP, ECHDC2, AIPL1, MAP4K1, VAMP5, SNX10, PCDH10, TUBGCP2, FBXO48, DECR2, KIAA1549L, TNNC1, FZD10, HSP90AB1, DNMT3L, TERB1, ZMYND15, TBX22, SLC30A10, SMNDC1, RORC, TNF, SSB,
FUBP3, OGA, TMPRSS15, CDH10, OR10W1, CTDP1, VWCE, SYF2, SLC5A8, NOL4, DDX6, CLNK, SAMD12, ETF1, XKR5, TMEM63C, EVC, DHX9, CRABP1, BEST1, PNRC2, EEF1AKMT2, ZNF14, TBK1, TAF12,
POLR1H, AIP, FAM117B, TNFAIP2, HCFC2, TMEM40, TMEM202, TMEM229A, PACS1, OIP5, CCNYL1, TRUB2, B3GNT1, TUBAL3, HKDC1, KIF21B, KRT12, GPR141, CARNMT1, EXD2, NEUROG2, CHD5, FAM124A, VAPA, SSNA1,
DENND4C, ZFP36L2, SCIN, FAM234B, CLTC, CEP170, TMEM240, UGT2A1, PLPP7, SORL1, KANSL1L, SETDB1, TNKS2, CDKN3, TAS2R31, ESPNL, FREM2, FARP1, OR4Q3, NCAPG2, WWOX, NT5C3A, BRINP2, FER1L5, RAB12,
KLRB1, SMAD9, HLTF, GK, KLHL32, SLC2A8, NUDT18, IFT70A, TCEANC, SYP, MRPL16, STRN4, ELP5, CDKN2A, HERC4, ZNF354B, DPP4, DPYS, FIGLA, MRPL40, ANKRD17, ZDHHC17, PBK, PRDM1, IPO7,
SLC38A11, TERB2, EPOR, POT1, TBC1D14, ETFBKMT, COPZ1, ADGRL1, CFAP90, C1QTNF6, PPARA, ACBD5, PLEKHM3, SPRED3, SH3BGRL3, OAS2, ZNF839, RMP64, TRIM21, IDS, TPRG1, EIF1AY, ACO1, DLGAP2, GXYLT1,
BMP2K, SERPINA12, NCAM2, IL1RN, EPOP, ADGRF4, SPRED1, CR2, UPF3B, TNFSF4, IKZF3, PM20D2, UBE2E1, TFPI2, POP7, GDF2, VPS29, GSTM1, KRT36, GABRR1, MYOT, C16orf78, KBTBD12, MSLN, CLEC10A,
ASB10, ENTPD8, PKN1, FCHO1, EFCAB6, EFNA4, LLPH, FGFBP1, GLI2, ADCY2, VPS33A, DOK3, ZBTB42, PEBP1, QRFPR, SPATA25, SLC13A2, RB1CC1, ALDH3A1, RHOF, ZNF524, CST6, HSPH1, SH3GLB2, MED22,
CCNJ, ELAPOR2, LINGO1, ZNF786, SMC4, LIG4, PCDHA10, UBE2B, NPLOC4, TECPR2, TMEM69, CYCS, MIB1, PIN1, IPO5, PRDM4, GOLGA4, FCRL5, PMEPA1, GATC, NDUFAF8, UBE2D3, IL11RA, PRSS45P, FBXO47,
NUDT16, LDHA, NUBPL, MKRN3, AHR, SIRPB1, SRD5A1, TMEM54, ARL14, ZMYM2, SLC23A3, GJB4, DUSP7, KLHL29, NSD3, ELP1, GBP3, USP43, GDAP1L1, DNM2, ZNF729, BAK1, GDPD4, MGME1, COG3,
STMN2, CYB5A, SHISA5, GRK4, TTYH1, BCDIN3D, ADGRB1, BANK1, USP27X, KCNU1, RIOX1, DAZ2, DOC2A, SLC12A4, OPN1LW, CHST14, ZNF516, OSTM1, GLT8D2, KCNMB2, PPP3R2, PAPSS1, HAS2, CIAO2A, ARSI,
CLEC7A, CD70, MYO1G, LCN10, KDM4D, DDX50, MAP3K10, WDR82, GNAI1, NAPEPLD, KLHL18, FBXO21, LRRC41, OPHN1, CAMK1, FMN2, PPP1R21, ARHGAP32, ELP4, PPP3CC, SLC22A2, EVI5, ALPK3, KCNB2, RPL7L1,
PTPN1, OSGEPL1, FPR2, C17orf67, PEDS1, OTOP2, RDM1, INTS7, CTNND2, KIF4A, CFP, SEPTIN9, BLVRB, CDC26, NEDD1, WDR70, FOXF2, ADAM20, WASF1, KIFBP, C9orf40, SPCS1, CDK2AP2, TMPRSS11F, CCDC146,
RAD50, ABI2, NTRK3, POLR2D, MAP1S, CCK, CNRIP1, THRB, UBTD2, NLRP9, ENDOU, DCST1, PSMA1, TCEA3, CABIN1, MPHOSPH10, CLEC1A, TESK1, ALDOA, LTK, NINJ2, ITGB6, MAP2K2, CMIP, GML,
NLGN1, ABI1, FAM32A, ALKBH1, CCDC185, B3GNT3, CDON, NMB, PDGFB, IFRD1, TAS2R10, ATP9A, NOL4L, GPATCH2L, ZBED5, CLEC4A, ZC3H11D, DHX16, NAA25, ING2, HSPG2, LDLRAD4, SRPK2, HIVEP1, OR4C45,
YDJC, SV2B, RBFOX2, ZFYVE26, CACNG3, CDK9, SLC12A6, DACT2, UBQLN3, RGS18, CERS3, PNPLA5, AGBL3, IGSF1, ISY1-RAB43, TRIM6, SLC30A3, FBXL7, CNTN4, CCT6B, PIBF1, TDRD6, SHC2, CD40LG, RPE,
RUFY2, PRPS1L1, AMBP, UBE2E3, ZNF827, LINGO2, GINS1, RTL6, PITPNM2, ASB12, ARRDC5, LAS1L, ZNF394, ZNF182, ADAMTS9, SMOC2, CD2AP, PCDHGA11, KCNH6, ATR, SUSD5, MARVELD1, KCNG3, MRAS, PKP4,
GUF1, SNX7, LMTK2, SRD5A2, DUSP14, NQO1, KIAA0040, PCSK2, PLA2G1B, PCID2, SPIN1, SAR1A, SCP2D1, MZF1, SRR, SNAPC2, ASAP1, SCN2A, UTP25, SLC22A17, S100A6, CYP27B1, OR52I2, UBL4A, CFAP299,
PUM1, CNTN3, USP37, RRAGD, SHISA4, SLC12A5, TOR2A, MYSM1, SIX5, SFRP4, SEC61A2, BOD1, CTU1, NUP214, EXT2, UQCC6, ATXN7L3B, ATL1, AKAP14, RBM5, FILIP1L, C1D, CNGA1, ATP6V0C, CLP1,
ADAP1, MAGEB18, CDK11A, MYO3B, ARC, C5AR2, GALNT7, TSPAN5, CCDC116, FGF16, ABHD14A, RAB33A, IMP3, PIERCE1, TMEM126A, GEMIN6, RNF183, STON2, CLEC18B, ADAD2, KCNG2, C4orf46, OSBPL2, NT5E, TICAM1,
LAMA4, PXMP4, SPATA31G1, SMPX, ACOT4, SPATA22, SMAP1, MCM9, WDR17, SRSF9, LRRC19, STMND1, FRMD6, ADAM10, LBR, OR10A2, ABCA12, DNAJC13, LGSN, GSX2, ADRA1D, KANK1, BPIFA2, INTS15, WDR38,
IL36B, SH3TC2, FTH1, HIVEP3, CHMP7, LEMD3, EMC2, CDK13, HPSE, LRMDA, MYF5, ERI1, SLU7, GNL1, C17orf75, CAPN5, PLPP5, FAM162B, CDK15, MLIP, HFM1, PPIC, CD300LB, CCDC154, CACNA2D1,
PALMD, EIF4A2, DDX10, CCBE1, ADRM1, RNF169, BRDT, OR6B1, SCGB1A1, FHOD3, CUX2, PPP1R37, FXYD5, VIP, TPH1, COCH, AKAP7, SPAG8, MARCHF1, FOXJ2, LOC646862, ADCK1, IQCK, GIMAP8, A3GALT2,
C1QTNF4, SLC26A5, NCKAP1L, SYT17, NDST3, GNG4, GRB2, PRKCB, CASC3, TLE2, SLC39A10, FRZB, MAPK11, TIMM13, KNG1, ZNF43, TXNDC17, SYT16, SERPINA5, TADA3, ORMDL1, DEDD, PRMT6, RELCH, CREG2,
DUSP23, MYH13, CDCA8, FOXK2, ZNF496, RNF8, VPS50, TM4SF5, SH3RF3, KALRN, DPP10, TRIM47, CFAP77, FABP1, SLC16A8, TUT4, KRIT1, EEPD1, RBM7, PAK1IP1, CCL11, OTUB2, FGD1, IGSF8, PUS10,
NOXRED1, ATG9B, POLK, ZNF775, CPSF1, OGFOD2, KIF11, XRN1, CES5A, BOLA1, ACOT9, SLC38A9, LRRC30, WNT2, CRYBB3, SHLD2, UGT2B17, MPZL3, MMP7, VGF, MARCHF11, INAVA, IFIT1, KAT7, C14orf180,
PCLO, SLC12A1, OTUD4, OR56A4, EXOC3L4, ADAM7, LIPT1, METTL9, COX15, RAP2A, PCDHGC5, ACYP1, PPM1K, BTG2, ZNF697, MATN2, VIPR1, FBH1, GLB1L3, TSLIG3B, NEU1, NUDT4, FUCA2, PTPRK, ARFGEF3,
HAUS2, OR2T6, LARP6, ACTR1A, PSME4, FMO2, OSR2, PUS3, EPB41L2, MMP21, NRTN, UVSSA, RAPH1, C11orf68, TNFSF8, LIN7B, PODN, SMCO2, ZDHHC1, EHMT1, RER1, HOXA7, GK5, ADAMTSL1, PALM3,
LZTFL1, ERCC1, OR7C1, ACOT1, PLEKHA3, SLC6A2, GAREM1, AGL, QTGAL, PTEN, PCDHA2, ATF1, GNGT1, NUP210L, PTX3, CCDC73, ARMC2, SACK1E, FCER1G, CYFIP2, TRAF4, UBN1, OOSP2, TMEM107, SNW1,
IL4I1, TPD52, PCDHB5, TM2D2, CHD1L, FAT3, RBM45, TBX2, SUB1, POF1B, CDHR1, SPRY2, YTHDC1, LSR, PGK1, KDM2B, FIRRM, MIER1, OTULINL, PLAAT1, UNC13B, C2orf81, UBD, FGFR1OP2, OR52B2,
GLTPD2, TCTN2, NEB, ASIC3, RAB8B, DNAJC19, UBR3, HPSE2, DAPP1, SLC7A7, TRIP13, GPR19, POLR2K, ATP6V0D1, ANKDD1B, SUCLG2, CLCF1, P3H2, LARGE2, BLTP3B, TPM3, SLC26A3, SLX9, KCNMA1, BEST2,
NTN4, AHDC1, PPIL4, MCL1, MRPL50, SLCO5A1, AP1M2, SIX6, AGR2, DUSP2, RBPMS, SERPINA11, ALAS2, MAN2B2, BFSP2, TTLL1, PRRG3, ADIPOQ, SLC9A9, NECTIN3, C6orf163, MAP3K9, INHBE, PRAG1, ASAP2,
BRD9, GRAMD2A, TREML1, SCARF2, IL21R, CCND1, ARHGAP42, CPNE5, IL1R2, SYT4, RTL1, SHC4, GOPC, SAPCD2, TRMT1L, MYOCD, FANCC, DNAJC5G, PCDHGB5, SLC22A14, MVP, NGEF, ZNF286A, CD72, KANK3,
ACBD7, ACTR1B, VHL, MIDN, FBXW7, NWD2, AMPD1, SUSD4, ANKRD1, DPP3, SCGB3A1, CSRNP3, NFKB2, DPP7, AQP7, PIGG, SLC51B, CSGALNACT1, RALGAPB, TULP3, TGM6, NFYB, CACUL1, GUCY1A2, JADE2,
RTN4R, PIGW, CTNND1, CPNE4, HEPHL1, VPS4B, FAM131B, FAM171A1, SLC35B4, SLCO4C1, NME7, PHF24, CCDC17, LOXL4, ZNF22, UBE2D1, GPR158, TREM1, LRRC38, TJP1, TEAD4, OR52L1, KRTAP15-1, HDDC2, TM4SF20,
KLHL34, KCNT2, BICDL2, CCL1, BRK1, GRM3, MAGI2, SELENOV, KCNK6, KLHL2, SCUBE1, MEGF9, SLC30A1, AJAP1, TASOR, AFDN, VGLL2, TATDN3, CAP2, PCK1, LOC100129520, ZNF513, TMEM50A, NFXL1, OBI1,
GALR3, PTGS2, MAP3K14, MED13L, TRIM32, PNMA5, AURKC, PTP4A3, PPIB, BDP1, PIP5K1A, NMUR2, NUDT7, AMIGO1, RAPGEF5, C12orf57, METTL27, SPACA4, GOLM2, BPIFB4, CDK2, ORC2, FAM171B, PSME3, SORT1,
WNT7A, CALHM6, TMC2, DDX3Y, NUP155, MYOD1, E4F1, BSDC1, LAPTM4B, FAM47A, ARHGEF28, OTOF, SYNGAP1, GPR179, STXBP3, RIPK2, CXXC1, SS18, GRXCR1, SIM2, NEIL1, CCER1, GNL3, KNTC1, TRPM1,
NAA40, APOL2, FUT7, TDRD5, KMT2E, TNIK, TPI1, RAB44, ZSCAN21, TEX55, CCL5, NLN, SLC9B1, OR1L6, JMJD1C, EIF2A, CCDC27, SIAH1, WDR48, SAG, CXCR3, PPP1CA, TSPEAR, IMP4, DNAI2,
PDIA6, WDR54, C5orf46, KRT6B, USP44, RTP1, ZBTB26, POU2F2, HERC3, CXADR, SLC6A14, TES, SEMA6C, RBM19, USP46, FBXO4, DNAL1, SERPINB12, CLIP1, MST1, FASTKD3, DUSP18, SLFN12L, HACD1, CYBA,
BRINP1, BRSK2, BCL2L15, TOR1AIP1, LOC100505767, SLC35D1, R3HDM4, SLC24A4, CHST15, EXOC5, IL1RAPL1, TRPV2, SMG1, PEX11G, IRAK1BP1, TFE3, NR0B2, CSNK1A1, PPP1R12A, NLRP4, NCAN, NSG2, CD3G, AUNIP, BCL2A1,
LAMP5, HEY1, ACVR1B, DMXL2, ITGAV, HEXIM2, AKT3, CACNB4, NXPE4, RTF1, CDK10, UXT, PPIG, RAB6A, UVRAG, STOM, SIRPA, WWP2, LDLRAD3, ATP6AP1, PURG, NCBP2, TTPAL, EHHADH, PRDM2,
SGSM2, RBM10, SLC25A41, PPM1H, TPPP2, TSPAN7, OMP, PDLIM1, TCEAL7, SMAP2, ZEB2, GATA5, TSPYL1, GPRC5A, RHPN1, LRRC63, SPOP, ZNF266, ARVCF, TRERF1, STARD8, CENPO, GBX1, SPEG, PTPRH,
SPPL2C, RASAL1, AGBL4, BBS1, MTMR12, ROBO2, LRRD1, EHF, HDAC9, FTMT, RAB20, PIK3C2A, SLC1A7, ADAM17, DLC1, VMP1, ZMYM5, NDC80, HBEGF, FLI1, SEC61A1, NHLRC2, UPP2, GLI1, COL13A1,
TPR, PRR23A, CCDC88A, SYN2, KLHDC1, RNF138, KIF24, MTR, PADI1, POLR1D, IL17A, RTN4IP1, SP6, ATP6V0B, ACTN1, SLCO1A2, PDHA1, FCGR2A, RHOH, PCNX2, CACNG1, PTF1A, DKKL1, TMOD4, WDR27,
SYNPR, PCDHB8, DHX38, PJA1, GRB14, ENC1, LRIT1, MROH6, CLPB, SOX30, CDK14, NAALAD2, OSCP1, PLPPR4, RNF38, LYZL1, BTBD10, RASAL2, CPSF2, BTBD16, VWDE, KLHL20, SELENOS, TLL2, CYP39A1,
LBX1

Low expression (452):
PLEKHA8, PDE3A, STK26, P2RX5, DAP, INPP4B, RTP4, TC2N, YIPF6, RHOD, BORA, TMT1B, SMG9, POMC, NEU2, FRRS1, STARD10, TNNI1, CSRNP1, IKZF2, EI24, PDCD1LG2, ACOT12, SIAH3, DTX3L,
MTMR2, GOSR1, RNF128, C2CD2, GUCY2F, SUN5, VDR, STMN3, ACTA1, CENATAC, CDKN2D, METTL6, PDCD2, RCAN3, PDK3, FAM149B1, DPYSL4, KIF13B, CCDC187, NDUFV2, GATA2, NR1H3, FOXP3, JUND, NAAA,
H2BC10, OSBPL6, WFDC9, EDN3, CYS1, COX16, ZC3H8, FAM216B, NHS, FAM111A, PAPLN, CFAP45, IRF9, CD209, FHDC1, COX6B2, SLC34A2, RPS24, AMPD2, SLC28A3, GSS, ZNF35, TTC12, SDR9C7, SNED1,
NDUFV3, TAS1R1, CCR7, RABL2A, GPX1, SGO1, CARHSP1, MASTL, PTCRA, NR1I3, OLFML2B, ITPRIPL1, MEX3A, FNTB, CBR3, HPN, FAIM, MME, LIAS, LRPPRC, ARHGEF40, FCGBP, NUDT21, TOPBP1, CFAP300,
RNF208, B3GALT5, NOP56, SCX, PTAFR, SLC38A4, MAP3K6, PNPLA7, AGA, ADCY6, PKD2, FNTA, TEX36, SLC19A1, AP5Z1, ZMPSTE24, ZCWPW2, ITGB4, RGS3, SLAIN1, CYP1A2, POU2AF1, PHOX2B, CLEC6A, SPRR3,
SIGMAR1, USH1C, PPOX, PCDHB16, SNRNP25, BLMH, TEKT5, IGF2BP3, TIMM8A, CPVL, TMC5, ADCY10, BBS10, DACH1, SLC43A1, DEFB116, NT5C1B, SGK2, CYP26B1, IL6ST, ANLN, DCUN1D1, DDX31, SIGLEC9, HOOK3,
GOLIM4, TOP2A, NAT8, DLX3, CXCR6, DHRS3, SLC25A12, GLIS1, CLGN, FKBP7, ZNF777, PGD, SHCBP1L, ENAM, SLC45A3, MUC20, NIT2, TGFBR3, TMEM50B, SDR16C5, KAT2B, RAP1GDS1, CCDC137, XRCC6, ZNF423,
FAM199X, GNG11, SERPINI2, MSGN1, DRAM2, NSG1, FGD3, KIF26B, MED4, GALNT6, MAB21L1, MARF1, OR51F2, DAPL1, FBN2, ESRRB, KLHL24, PMS1, MTRR, SPINK5, TRPV6, PHLDA1, ARHGAP28, OOEP, QTRT2,
ORC3, CIAO1, SHISAL2B, BAZ2B, FGFR3, SELENOO, SLC25A20, KCNJ1, PDLIM2, TBX15, CIITA, MAP3K8, SLC2A4, IL2RG, PMEL, MLYCD, MSH4, TK1, PDILT, LRRC39, DDX51, RABEPK, ADAMTS4, CCDC127, SYNRG,
AMIGO3, TIMP4, PATL2, CALML4, EPGN, ABHD14B, PNPLA2, SLC2A5, SIRT3, NXPE2, SLC17A6, A2M, PCOLCE2, NDUFB7, USP54, CTSK, GRHPR, TMEM43, OR52D1, ELMOD3, WNT1, SLC39A14, FZD4, RARS2, PUM3,
TIPRL, TRAF3IP2, CTPS1, DACH2, TLN2, PGPEP1L, TATDN2, HEPACAM, WNT11, FRMD5, NFKBIB, ADGRE5, PPP1R14A, TRIM59, TSPO2, LY6D, HIF1A, VSX2, SSTR1, INSL6, PDE9A, EVA1B, ZHX3, ADIPOR2, KIZ,
DDI2, SLC9A1, ADAMTS14, AP4B1, RPS6KL1, CCDC78, NDUFA12, SMIM19, ATIC, SEMA5B, CD82, PGM3, UCP3, MPC1, ANKS6, FASTKD4, ZBTB14, EXOSC3, SPMIP10, HMOX2, TPP1, THUMPD2, HSD3B2, IFI44L, P2RX4,
PCSK1N, ALX1, PRSS42P, AIFM2, PLA2G7, PADI6, KANSL3, KIF5B, PYCR3, OFD1, GTF2H4, RBM8A, CARS1, CHRM2, MR1, HABP2, PCTP, REEP5, PCYOX1L, COX11, PAGR1, CSRP1, RWDD4, RASSF4, ARID1B,
GEM, IQUB, NETO2, SFTPD, ID4, ZNG1A, DUOXA1, TRAF7, PKP1, PHOSPHO2, KYNU, WFDC5, ZDHHC20, NOX1, PNPO, IL12RB1, GNB2, TEK, HTR4, ISL2, GSTO1, TEX30, ZFX, FGFR2, ABRACL,
OPRK1, PAPOLA, MAGEE2, FBXO2, LY6G6D, CCL28, STC2, TNNI3, HCAR1, RRP12, ST6GALNAC4, FBXO36, PROKR2, DNAI7, TEN1, SOX10, MUC5B, RIDA, CMTM7, NKG7, GATM, ZNF326, STARD6, PNCK, SPIDR,
EEF2, TGFBR1, TEX47, PROSER1, HCRTR1, GCKR, ADCY3, NUP37, HECTD2, GPS2, MRPL39, KRT27, COMMD8, CIDEC, BMP15, STMN4, ANAPC1, KRT39, C20orf96, IDH2, CCDC70, LAMA1, TRAPPC6B, KIF6, IK,
C8orf33, UBE2R2, B3GNT5, ACER2, FBN1, GALM, BEND6, DPAGT1, SLC29A1, PRRX1, CRB2, WASF3, MYBL1, FRMD4B, NDN, LRIG2, ZNF8, PARP4, CDH23, RARB, ETS1, IGF2BP1, LIG1, EDAR, LPCAT3,
RBMS3, R3HDML, MAD1L1, CCDC42, ACOXL, COX10, LRRC1, BMAL2, CCDC8, TRPC4AP, PTGIR, NKAPL, HOXA9, GDI2, MORN3, VN1R4, FITM2, RPS4Y1, HNF1B, OGDH, PXN, TTYH2, ALS2CL, ZIC2, KCNMB3,
HSF2BP, NFE2L3
